Organism: Homo sapiens
Source: Harmonizome dataset GO Biological Process Annotations 2015
Set type: biological process

Genes (104):
- PRKAA1 (protein kinase AMP-activated catalytic subunit alpha 1)
- RRAGC (Ras related GTP binding C)
- XBP1 (X-box binding protein 1)
- RRAGD (Ras related GTP binding D)
- ATG4D (autophagy related 4D cysteine peptidase)
- SPHK1 (sphingosine kinase 1)
- FOXA3 (forkhead box A3)
- WNT9B (Wnt family member 9B)
- ATF4 (activating transcription factor 4)
- SLC39A4 (solute carrier family 39 member 4)
- MAP1LC3A (microtubule associated protein 1 light chain 3 alpha)
- ATG2A (autophagy related 2A)
- GABARAPL2 (GABA type A receptor associated protein like 2)
- WIPI2 (WD repeat domain, phosphoinositide interacting 2)
- ATG14 (autophagy related 14)
- ATG4B (autophagy related 4B cysteine peptidase)
- PICK1 (protein interacting with PRKCA 1)
- RNASE4 (ribonuclease A family member 4)
- GAS2L1 (growth arrest specific 2 like 1)
- PCSK9 (proprotein convertase subtilisin/kexin type 9)
- PIK3R4 (phosphoinositide-3-kinase regulatory subunit 4)
- USP33 (ubiquitin specific peptidase 33)
- PRKAA2 (protein kinase AMP-activated catalytic subunit alpha 2)
- ALB (albumin)
- SIRT2 (sirtuin 2)
- CPEB4 (cytoplasmic polyadenylation element binding protein 4)
- COMT (catechol-O-methyltransferase)
- DNAJC15 (DnaJ heat shock protein family (Hsp40) member C15)
- DSC2 (desmocollin 2)
- FADS1 (fatty acid desaturase 1)
- CARTPT (CART prepropeptide)
- PMAIP1 (phorbol-12-myristate-13-acetate-induced protein 1)
- SREBF1 (sterol regulatory element binding transcription factor 1)
- ATG2B (autophagy related 2B)
- TCF7L2 (transcription factor 7 like 2)
- MAP1LC3C (microtubule associated protein 1 light chain 3 gamma)
- WDR45 (WD repeat domain 45)
- ACBD5 (acyl-CoA binding domain containing 5)
- NUAK2 (NUAK family kinase 2)
- UCP2 (uncoupling protein 2)
- NUAK1 (NUAK family kinase 1)
- SQSTM1 (sequestosome 1)
- RALB (RAS like proto-oncogene B)
- GCK (glucokinase)
- PIK3C3 (phosphatidylinositol 3-kinase catalytic subunit type 3)
- HDAC6 (histone deacetylase 6)
- HSPA5 (heat shock protein family A (Hsp70) member 5)
- BCL2 (BCL2 apoptosis regulator)
- ELAPOR1 (endosome-lysosome associated apoptosis and autophagy regulator 1)
- WNT4 (Wnt family member 4)
- KLF10 (KLF transcription factor 10)
- CADPS2 (calcium dependent secretion activator 2)
- FOXO1 (forkhead box O1)
- FBXO22 (F-box protein 22)
- DAP (death associated protein)
- RRAGA (Ras related GTP binding A)
- BMPR2 (bone morphogenetic protein receptor type 2)
- TNRC6A (trinucleotide repeat containing adaptor 6A)
- WDR45B (WD repeat domain 45B)
- BECN1 (beclin 1)
- OPTN (optineurin)
- SLC2A1 (solute carrier family 2 member 1)
- ATG12 (autophagy related 12)
- WDFY3 (WD repeat and FYVE domain containing 3)
- EIF2AK4 (eukaryotic translation initiation factor 2 alpha kinase 4)
- TBL2 (transducin beta like 2)
- CLN3 (CLN3 lysosomal/endosomal transmembrane protein, battenin)
- BHLHA15 (basic helix-loop-helix family member a15)
- MAX (MYC associated transcriptional regulator X)
- ATG5 (autophagy related 5)
- JUN (Jun proto-oncogene, AP-1 transcription factor subunit)
- ASNS (asparagine synthetase (glutamine-hydrolyzing))
- MAP1LC3B (microtubule associated protein 1 light chain 3 beta)
- RRAGB (Ras related GTP binding B)
- HIGD1A (HIG1 hypoxia inducible domain family member 1A)
- HFE (homeostatic iron regulator)
- GLUL (glutamate-ammonia ligase)
- TP53 (tumor protein p53)
- ATG4A (autophagy related 4A cysteine peptidase)
- SLC39A5 (solute carrier family 39 member 5)
- WNT2B (Wnt family member 2B)
- IFI16 (interferon gamma inducible protein 16)
- ATG4C (autophagy related 4C cysteine peptidase)
- NBR1 (NBR1 autophagy cargo receptor)
- GAS6 (growth arrest specific 6)
- PDK4 (pyruvate dehydrogenase kinase 4)
- SFRP1 (secreted frizzled related protein 1)
- RRP8 (ribosomal RNA processing 8)
- WIPI1 (WD repeat domain, phosphoinositide interacting 1)
- MYH13 (myosin heavy chain 13)
- MYBBP1A (MYB binding protein 1a)
- MYOD1 (myogenic differentiation 1)
- AKR1C3 (aldo-keto reductase family 1 member C3)
- AOC1 (amine oxidase copper containing 1)
- WRN (WRN RecQ like helicase)
- INHBB (inhibin subunit beta B)
- UPP1 (uridine phosphorylase 1)
- ATG7 (autophagy related 7)
- ILRUN (inflammation and lipid regulator with UBA-like and NBR1-like domains)
- FNIP1 (folliculin interacting protein 1)
- CTSV (cathepsin V)
- MAP1LC3B2 (microtubule associated protein 1 light chain 3 beta 2)
- SIRT1 (sirtuin 1)
- EIF2AK3 (eukaryotic translation initiation factor 2 alpha kinase 3)

Gene list: cellular response to starvation
Any process that results in a change in state or activity of a cell (in terms of movement, secretion, enzyme production, gene expression, etc.) as a result of deprivation of nourishment. (Gene Ontology, GO_0009267)
Link: http://amigo.geneontology.org/amigo/term/GO:0009267
